# GO0015485 cholesterol binding

Organism: Mus musculus
Source: miEAA, miRWalk GO mature

microRNAs (15):
mmu-miR-136-5p, mmu-miR-149-5p, mmu-miR-15a-5p, mmu-miR-181a-5p, mmu-miR-190a-5p, mmu-miR-223-3p, mmu-miR-24-3p, mmu-miR-324-3p, mmu-miR-340-5p, mmu-miR-362-5p, mmu-miR-425-5p, mmu-miR-451a, mmu-miR-758-3p, mmu-miR-7b-5p, mmu-miR-9-5p
